# ether lipid biosynthetic process

Organism: Drosophila melanogaster
Source: Gene Ontology annotations
Aspect: biological process
Evidence codes: IBA biological aspect of ancestor; IEA electronic annotation; ISS sequence or structural similarity

The chemical reactions and pathways resulting in the formation of ether lipids, lipids that contain (normally) one lipid alcohol in ether linkage to one of the carbon atoms (normally C-1) of glycerol.

Genes annotated directly (3):
- CG5065 (uncharacterized protein): involved in, ISS; ISS PMID:22758915
- Agps (Alkylglycerone phosphate synthase): involved in, ISS; IEA
- Gnpat (Glyceronephosphate O-acyltransferase): involved in, IEA; IBA; ISS PMID:22758915

Identifier: GO:0008611
Synonyms: ether lipid anabolism; ether lipid biosynthesis; ether lipid formation; ether lipid synthesis
Parent terms: is a lipid biosynthetic process; is a ether lipid metabolic process; is a glycerol ether biosynthetic process
